Organism: Caenorhabditis elegans
Source: WormBase phenotype annotations

Genes whose perturbation gives this phenotype (4):
- qua-1 (Protein qua-1): (allele) WBPaper00027129
- lin-15B (Protein lin-15B): (allele) WB:WBVar00089409
- osm-11 (Notch ligand osm-11): (allele) WBPaper00032102
- lin-15A (Protein lin-15A): (allele) WB:WBVar00089409

Phenotype: body protrusions
Any irregular swelling in discrete regions of the body region between the head and the tail.
Identifier: WBPhenotype:0000453
Parent terms: is a body morphology variant
